Organism: Mus musculus
Source: UniBind robust binding sites (part 2 of 9)
Method: ChIP-seq peaks with a well-placed motif match, within 1000 bases of a transcription start site; from most of the collection's experiments

Genes with a site, most supported first, continued:
Lgals1, Gm10865, Ndufa6, Gm19267, Gm49419, ENSMUSG00000098867, Cyp2d38-ps, Cyp2d40, Brd1, Gm34152, Fkbp11, Tuba1c, Mir688, Cbx5, Parl, Gm49518, Hes1, Cd47, Pros1, Mis18a, Eva1c, Cldn14, Serac1, Gtf2h5, ENSMUSG00000085705,
ENSMUSG00000116718, Riok2, Gm53028, Zfp948, Crebrf, Pdxk-ps, Cyp4f15, Cenpq, Mmut, Tfeb, Mir7b, A230051N06Rik, Rpl36, Crb3, Slc25a23, Washc1, Myl12a, Lclat1, Atl2, Epas1, Ccny, Ctnna1, Spry4, ENSMUSG00000118257, ENSMUSG00000046487,
Phax, Aldh7a1, Nars1, ENSMUSG00000118017, Cxxc1, Mbd1, ENSMUSG00000117888, Cndp2, Unc93b1, Kdm2a, Zfp91, Gm44505, Ptar1, Sgms1os1, Marchf5, Armh3, 4930505N22Rik, Fbxl15, Sfr1, Emx2, Sec61a2, ENSMUSG00000085818, ENSMUSG00000118578, Nsmf, ENSMUSG00000092845,
Agpat2, Qtman, Mmadhc, Gm13483, ENSMUSG00000084938, 4930555B11Rik, ENSMUSG00000087176, Mtx2, Celf1, Arfgap2, B2m, Trpm7, Pcna, ENSMUSG00000087377, Dynlrb1, Mmp24os1, Dido1, Pde7a, Mynn, ENSMUSG00000103843, ENSMUSG00000048916, Gfm1, Fga, Gpatch4, 1700113A16Rik,
Scamp3, Hax1, Gm19710, Gabpb2, Gm16740, Aph1a, Cd160, Csde1, Mov10, ENSMUSG00000087357, Trmt13, Manba, Slc39a8, Prkacb, Tyw3, Trp53inp1, Cibar1, Tmem64, Manea, Casp8ap2, Stoml2, Slc44a1, Ecpas, Ambp, ENSMUSG00000096280,
Elovl1, ENSMUSG00000086153, Srsf4, Ythdf2, Rcc1, Phactr4, Necap2, Mtor, Atad3a, Atad3aos, Aurkaip1, Kmt2e, ENSMUSG00000086769, Nub1, Mir1960, Abhd1, ENSMUSG00000106896, Hgfac, Mrfap1, Ube2k, Gm43368, Mir6415, Gm43302, Gbp6, Atp5me,
ENSMUSG00000118523, Sart3, Git2, Suds3, Spring1, Rnft2, Slc8b1, Sh2b3, Gm43412, Gm37939, Stx2, Eif4h, ENSMUSG00000086873, Cyp3a25, Urad, Ubl3, Pon3, Fam3c, Irf5, Tnpo3, Gm23010, Mkrn1, Gm10244, ENSMUSG00000108117, Tra2a,
Spmip4, ENSMUSG00000085696, Fabp1, Tia1, Plxnd1, Marchf8, Gm44957, Ankrd26, Gm16556, Necap1, Gm15884, Plekhg6, Smim10l1, Wbp11, Rdh13, Gm36371, Fbxo46, Apoc4, Apoc2l, Nectin2, Arhgef1, Cic, Egln2, ENSMUSG00000084974, Numbl,
Sptbn4, Zfp84, Cox7a1, 1700020L13Rik, ENSMUSG00000108332, ENSMUSG00000074141, Irf3, Fcgrt, Saa4, Gm27252, Gm45212, ENSMUSG00000099853, Anpep, Stard5, Fah, Ddias, Capn5, Gm15635, Anapc15, Ilk, Wee1, Gm44777, Aqp8, Kdm8, Eif3c,
Qprt, Prr14, Mcmbp, Edrf1, Uros, Bccip, Urah, Dhcr7, Tpcn2, Saxo5, Timm44, Slc9d1, Dcun1d2, ENSMUSG00000107742, 2610005L07Rik, Dkk4, Nsd3, Gsr, B430010I23Rik, Cbr4, Zfp963, Gtpbp3, Zfp882, 1700030K09Rik, Gm8077,
ENSMUSG00000003812, Dok4, Gm31036, Ciao2b, Ces2c, Ces2h, Hsf4, Maf, Gcsh, Clmb, Piezo1, Nup133, Gm45890, Map3k21, Birc2, Zfp317, Zfp872, Eepd1, Treh, Ttc36, Pcsk7, Rnf214, Apoc3, Sdhd, Timm8b,
Glce, Mir5133, Gm24526, Slc51b, Rbpms2, Lactb, Gm47789, 9430037G07Rik, Mrpl3, Qrich1, Shisa5, Scap, Mlh1, Epm2aip1, Trak1, Sec22c, Prickle3, Mid1ip1, Cdk16, Uprt, Acsl4, Pdha1, Lypla1, Gm37988, Sema4c,
Inpp4a, Il1r1, Arpc2, Ttll4, Agfg1, ENSMUSG00000093782, Spp2, Gm37779, Tfcp2l1, Epb41l5, R3hdm1, Ikbke, Zbed6, Zc3h11a, Optc, Ppp1r12b, Colgalt2, Pigc, Gm38304, Crp, Rab3gap2, Gm10516, Gm37055, Mtrf1l, Heca,
Arhgap18, Cdk19, Tbc1d32, Ccdc138, Mcu, ENSMUSG00000071280, Ctnna3, Gm26576, Nrbf2, Arid5b, Cisd1, Map2k2, Zbtb7a, Gm19989, Bltp3b, Ndufa12, Gm48882, Btg1, ENSMUSG00000112082, Ccdc59, Mettl25, Gm36283, ENSMUSG00000112246, ENSMUSG00000096357, Rdh9,
Esyt1, Gm29585, Pa2g4, Rab5b, Gm31793, Tcn2, Lif, Dbnl, Upp1, Ddc, Spred2, ENSMUSG00000092626, B3gnt2, Rel, Efcab9, Mir103-1, Pttg1, Fnip1, Larp1, Gm12265, Llgl1, Zswim7, Ttc19, Tvp23b, Ndel1,
Wrap53, Trp53, Mir6926, Gm12336, Nek8, Gm17235, 4930502E09Rik, Ankrd40cl, Mrpl45, Cwc25, Snora21, Rpl23, ENSMUSG00000064491, Stat5a, Grn, Dcakd, Gprc5c, Armc7, Tsen54, Mir1932, Tepsin, Ndufaf8, Gm11770, Gm48633, Apob,
Lpin1, Adi1, Pnpla8, Gm47096, Psma3, ENSMUSG00000112880, Sipa1l1, Dpf3, Acot4, ENSMUSG00000113475, Tmed10, Sptlc2, Gm48873, Adck1, Gm5655, Golga5, Dicer1, Gm34667, Eif5, Trmt61a, Siva1, Cep170b, Sp4, ENSMUSG00000104750, ENSMUSG00000087173,
Cmah, Pxdc1, Gm15908, Gm29458, Gm33195, ENSMUSG00000110393, Tmem161b, A230107N01Rik, Il6st, Fhit, Tmem260, Abhd4, Khnyn, Mphosph8, 9930012K11Rik, Med4, Lrch1, Agxt2, Vps13b, Slc25a32, Dcaf13, Gm3454, Adck5, Kifc2, Gm26329,
Gm36738, Card10, Triobp, Maff, Dnal4, Slc25a17, Trabd, 1810021B22Rik, Tymp, Kansl2, Rnd1, Tmt1a, Soat2, Csad, Pcbp2, Prkdc, Mcm4, Ahsg, Eif4a2, BC106179, Hspbap1, Atp6v1a, Mir99ahg, Cct8, B130034C11Rik,
ENSMUSG00000116846, Dll1, Zfp760, Amdhd2, Lmf1, Dusp1, ENSMUSG00000118382, Pglyrp2, Zfp563, Klc4, Frs3, Gm21981, Plin4, Gm49909, 1110020A21Rik, Gm30117, Eif4ebp3, Gm37216, Tcirg1, Rbm14, Gm21992, Mus81, Tm7sf2, Abhd17b, Zng1,
A1cf, Ppp1r3c, Marveld1, Slc25a28, BC037704, Bloc1s2, Cyp17a1, Pdcd11, Atp5mk, Emx2os, Eif3a, Nmt2, Meig1, Usp6nl, Gm37851, Etl4, Slc2a8, ENSMUSG00000085742, ENSMUSG00000081496, ENSMUSG00000087187, Pdcl, Zbtb6, Kynu, Arl6ip6, Prpf40a,
Spc25, Fnbp4, ENSMUSG00000085976, Bbox1, Slc12a6, ENSMUSG00000096764, Serf2, Eif3j1, ENSMUSG00000104603, Sord, Dut, ENSMUSG00000109931, Ddrgk1, Gm38455, Ndufaf5, Esf1, Foxa2, Cbfa2t2, Sys1, Gm14302, Gm20458, Prex1, Trp53rkb, Znfx1, Zfas1,
Gm25878, ENSMUSG00000098430, Cebpb, Slc17a9, ENSMUSG00000082766, Slc2a2, ENSMUSG00000097786, Kcnmb3, Zfp639, Afg2a, Nudt6, Naa15, 1700007F19Rik, Mme, Miso1, 4931440P22Rik, Kpna4, 4632404H12Rik, Npr1, Chtop, Bola1, Gstm1, Sass6, Tifa, Ap1ar,
Gm43653, Casp6, Adh6-ps1, Gbp7, Sh3glb1, Ddah1, Ssx2ip, Gm42647, Cryz, Zranb2, ENSMUSG00000105834, Cth, Cyp7a1, Ndufaf6, Gm11844, Rmdn1, Akirin2, Aptx, Dcaf10, Fkbp15, Slc31a1, Rgs3, Mir455, Caap1, Scp2,
Faf1, Cyp4a31, Mutyh, Toe1, Hectd3, Btbd19, Eri3, Hyi, Ago1, Snora73a, Snhg3, Stx12, Gm13033, Fgr, Rps6ka1, Kdm1a, Rcc2, Szrd1, Mthfr, Prxl2b, Pex1, Rbm48, ENSMUSG00000099209, Gm43852, Gm43183,
Sepsecs, Albfm1, Mrps18c, Helq, Gm43511, ENSMUSG00000106586, Hsd17b13, Gbp11, Grk3, Crybb3, Iscu, Sppl3, Pebp1, Hpd, ENSMUSG00000072573, Cyp3a13, Ints1, Atp5mf, Cyp3a59, Slc46a3, ENSMUSG00000108207, ENSMUSG00000097321, Bet1, Gm8428, Gstk1,
Casp2, Arhgef5, Gm44731, Mir148a, Mogs, Wbp1, Dguok, Rab43, Eogt, Itpr1, Gm44101, Mtmr14, Ndufa9, C2cd5, Bhlhe41, Leng8, D030047H15Rik, Zfp524, B9d2, Cyp2a12, Gm50480, Psmc4, Alkbh6, Kmt2b, Mir3569,
ENSMUSG00000097509, Aspdh, Pold1, Atf5, Nup62, Ptov1, Ap2a1, Rras, Plekha4, Ppp1r15a, ENSMUSG00000109632, Csrp3, ENSMUSG00000086628, Aen, Gm16638, Tlnrd1, Gm44996, Gm44861, Tmem126a, Gm44907, Acer3, Thap12, ENSMUSG00000086477, Pgap2, Tmem9b,
4930431P19Rik, Sbf2, Knop1, Iqck, Polr3e, Tmem219, Cdipt, Cdiptos, ENSMUSG00000064429, Zfp689, B130055M24Rik, Stx4a, Inpp5f, Dhx32, Cyp2e1, Gm45044, Atp7b, Alg11, Slc7a2, Ing2, ENSMUSG00000074357, Aadat, ENSMUSG00000109930, Ankle1, Jak3,
Med26, Nr3c2, Slc10a7, Abce1, Elmod2, Mir7070, Gm45504, Rbl2, ENSMUSG00000110479, Tppp3, Pskh1, Rpl10-ps2, ENSMUSG00000092329, Mir7687, Trappc2l, Galns, Gm45893, Msantd4, Icam1, Ift46, Rcn2, Pkm, Gm16218, Ppib, Gm47430,
ENSMUSG00000110827, Hemk1, Mon1a, Dag1, Ndufaf3, ENSMUSG00000103103, Pfkfb4, Gm38004, Gm10030, Fyco1, Rap2c, Gm14860, Vcf2, Adgrg2, Gm15261, Mybl1, Tram1, Lactb2, ENSMUSG00000101514, Mrpl30, Mitd1, Raph1, ENSMUSG00000099707, Utp14b, Mff,
ENSMUSG00000097564, Cab39, Usp40, Ift54, Tmem37, Ubxn4, Xpr1, Rc3h1, ENSMUSG00000103242, Pbx1, Tstd1, F11r, ENSMUSG00000091993, C130074G19Rik, Abracl, Hebp2, Rsph4a, Slc60a2a, Gtf3c6, ENSMUSG00000038491, Sgpl1, Ank3, Tfam, Mbd3, Scyl2,
1500026H17Rik, Mrpl42, Gm34983, Tbc1d15, Yeats4, Gm48772, Gm23664, B4galnt1, Inhbc, R3hdm2, Timeless, Nf2, Urgcp, Peli1, Vps54, Ccdc88a, Mtif2, Timd2, Gm16170, Nhp2, Ube2b, Leap2, G3bp1, 2010001A14Rik, Rai1,
Atpaf2, Cenpv, Lrrc75a, Mmgt2, Tmem220, Hic1, Gm3948, Vtn, 5730455P16Rik, ENSMUSG00000109297, Heatr6, Dhrs11, Ppm1d, Utp18, Luc7l3, Spop, Med1, Igfbp4, Stat5b, Tmem101, G6pc3, Cdc27, Myl4, Slc16a5, Gm11766,
Dnmt3a, Atad2b, Rdh14, ENSMUSG00000113283, Gm18726, L2hgdh, Mthfd1, Gm47525, Dcaf5, Slc10a1, S2bpcox16, Synj2bp, Gm17191, ENSMUSG00000091947, Numb, Acot3, Ylpm1, Gm47819, Cipc, Rps6ka5, Gm26912, Gm15996, Klf6, Gm30239, Uqcrfs1,
Prpf4b, A730081D07Rik, ENSMUSG00000100071, Smad5, ENSMUSG00000098614, Gm47586, Tent4a, Adgrv1, Cdk7, Mast4, Nln, Mtrex, Dhx29, Dennd6a, Arhgef3, Mapk8, Bmpr1a, Wdhd1, Socs4, Tep1, Gm26782, Rnase10, Chd8, Lrp10, ENSMUSG00000115767,
Cideb, 2410022M11Rik, ENSMUSG00000102151, Pdlim2, Fbxl3, Mir17hg, Dnajc3, Farp1, Gm33299, Tmtc4, Gm49312, Oxr1, ENSMUSG00000115200, Ntaq1, Zfat, Fbxl6, Slc52a2, ENSMUSG00000115854, Sun2, Tob2, Gm49476, Cyp2d22, Cyp2d10, ENSMUSG00000098722, Samm50,
Nup50, Pim3, Asb8, ENSMUSG00000077443, Tmem191, Klhl24, Kng2, Nrros, Iqcg, Rpl35a, Kalrn, ENSMUSG00000116840, Dtx3l, Gm23080, Gm15638, Riox2, Gm49228, Olig1, 1810053B23Rik, Snx9, Acat2, Zfp51, Gm49691, Pkmyt1, Tbc1d24,
Rnps1, D330041H03Rik, Eci1, Pgp, Msrb1, Nme4, Zfand3, Cbs, Sik1, Cyp4f14, Gnl1, Prr3, Rcan2, Cdc5l, B230354K17Rik, Cnpy3, Kat2b, Safb2, Trip10, ENSMUSG00000117069, Slc30a6, Abcg8, Abcg5, Prepl, Camkmt,
Gm1976, Mib1, Aqp4, Apc, Tnfaip8, Cd63-ps, Gm50366, Prrc1, Wdr7, Mbd2, Smad7, Zfp236, Snx15, Tut1, Fads1, Vwce, Vps37c, Gnaq, C730002L08Rik, ENSMUSG00000100075, Mir101b, Prkg1, ENSMUSG00000069554, Tbc1d12, Ankrd2,
Slf2, Xpnpep1, Casp7, Camk1d, Mllt10, Arhgap21, Abi1, Acbd5, Dph7, Entpd8, Man1b1, Odf2, Endog, Kyat1, BC005624, Usp20, Ass1, Pomt1, Ciz1, Eeig1, Tor2a, Gm13580, Btbd18, Slc39a13, Emc7,
Fmn1, ENSMUSG00000081219, Bloc1s6, Bloc1s6os, Dtwd1, Fam227b, Slc27a2, Gabpb1, ENSMUSG00000098024, Usp8, Snrnp200, 1810024B03Rik, Polr1b, Cenpb, Rnf24, Dtd1, Rbck1, Rab5if, Plcg1, Dbndd2, Wfdc3, Aurka, Cstf1, Gm14403, Slco4a1,
Pag1, Ythdf3, Gm43098, ENSMUSG00000104586, Rarres1, Naxe, Pklr, Muc1, Selenbp1, Sema6c, Lrrc39, Larp7, Zgrf1, Enpep, Gm43573, Ptgfr, Srsf11, Rps20, Gm24016, Ca8, Bach2os, Tzmp1, Il11ra1, Pigo, Tdrd7,
Trim14, Gm16731, Zfp189, Mrpl50, Tmem38b, Gm12506, Dnajc25, Prpf4, Cdc26, Atp6v1g1, Plin2, Dennd4c, 9530080O11Rik, Nfia, Tmem61, Btf3l4, Txndc12, Trabd2b, Ccdc163, Mmachc, ENSMUSG00000086417, Tie1, Trit1, Akirin1, Rragc,
Gm12905, Zc3h12a, Camk2n1, Micos10, ENSMUSG00000086960, Gm13074, Tnfrsf1b, Gm9768, Ccnl2, Cdk5, Preb, Gckr, Ctbp1, Slbp, ENSMUSG00000106834, Acox3, Stx18, Lap3, Rbpj, Gm42729, Gm26725, Sult1d1, Cxcl1, Sdad1, Antxr2,
Gtpbp6, Sdsl, Tctn1, Arpc3, Gm38102, Gm15747, Aacs, Psph, Plod3, Znhit1, Mir8116, ENSMUSG00000089783, Gm43645, Sun1, Cox19, Zfp655, Pon2, Rnps1-ps, Cald1, Cul1, Pdia4, ENSMUSG00000094557, Lrrc61, Abcg2, Pole4,
Nat8f2, Gm45901, Gm44236, ENSMUSG00000098674, Cidec, Creld1, Zfand4, Clstn3, Spsb2, Tspan9, Lrp6, BC049715, Slco1b2, Cmas, Leng1, Tmem86b, Gm44973, Zfp606, Sult2a8, Kptn, Gm29442, Ppp5c, Ercc2, Clptm1, Dedd2,
ENSMUSG00000108487, Cyp2a22, Supt5, Fbxo17, Capns1, ENSMUSG00000093153, Ccne1, Scaf1, Sphk2, Tmem86a, Gm45474, Gm2788, Trpm1, Mctp2, Sema4b, Fzd4, Gm45222, Slco2b1, Cyp2r1, ENSMUSG00000053081, Usp31, Cln3, Sult1a1, Tbx6, Dctpp1,
Zranb1, Fank1, Slc25a22, Tspan4, Tollip, ENSMUSG00000101360, Map2k7, Gm49320, ENSMUSG00000109029, Kat6a, Plpp5, Rnf170, Hook3, Gm45692, Klkb1, Mfap3l, Tmem192, Gm45242, Psd3, Pgls, Rab8a, Tmem38a, Calr, ENSMUSG00000087685, ENSMUSG00000118643,
Lonp2, Gm45725, Phaf1, ENSMUSG00000110459, Arhgap42, Tmed1, Angptl8, Gm48478, Aplp2, Tirap, Tmem218, Oaf, Hinfp, Hmbs, Hyou1, ENSMUSG00000111088, Tex12, Snx33, Ppcdc, Csk, Parp6, ENSMUSG00000094201, Hacd3, Mir190a, Gm23609,
Nt5e, Snhg5, Plscr2, Atp1b3, Slco2a1, Dcaf1, Manf, ENSMUSG00000090207, Nme6, ENSMUSG00000070282, Als2cl, Tmie, Ppp2r3d, Ddx3x, Pgrmc1, Gm14549, Apool, Zrsr2, Hccs, Tram2, Gsta3, ENSMUSG00000102231, Nab1, Nemp2, Inpp1,
Cdk15, Gm37121, ENSMUSG00000093956, Eif4e2, Arl4c, Farp2, Rnu4atac, ENSMUSG00000107722, Ralb, Ptpn4, Cdk18, Gm29629, Atp2b4, Elf3, Timm17a, Nav1, Ivns1abp, ENSMUSG00000100954, Swt1, Trmt1l, Fmo1, Apcs, Gm31728, Tmem63a, ENSMUSG00000103114,
Hsd11b1, Amd1, Ccdc162, ENSMUSG00000111377, Qrsl1, Rtn4ip1, Nus1, D830039M14Rik, Ccar1, Hnrnph3, ENSMUSG00000052426, Bcr, Zfp280b, Cdc34, Bsg, Ptbp1, E130317F20Rik, Wdr18, Gpx4, Abhd17a, Gm29093, Eef2, Gm16104, BC025920, Gm38560,
Nopchap1, Pah, Chpt1, Cep290, Tmtc3, Phlda1, Ptges3, Bloc1s1, Ppia, Snhg15, Hus1, ENSMUSG00000077621, Ifi47, Tbc1d9b, Rufy1, Zfp354b, Col23a1, Trappc2b, Sar1b, Gm12204, Shroom1, Gm74490, Mrpl55, 2610507I01Rik, Top3a,
Smcr8, Slc25a35, Tnfsf13os, Tnfsf13, Sgsm2, Mir22hg, Rpl23a, ENSMUSG00000065676, Ift20, Tnfaip1, Rhot1, Zfp207, Vmp1, Ptrh2, Lrrc59, Snx11, Lasp1, Psmd3, Odad4, Ghdc, Plekhh3, Ramp2, Kansl1, ENSMUSG00000099681, Abca8b,
Snhg16, ENSMUSG00000098792, Aatk, Sirt7, Sectm1b, Metrnl, Rab10os, Dnmt3aos, Pfn4, Fam228b, Laptm4a, Iah1, ENSMUSG00000113616, Ccdc71l, Sypl1, 4933406C10Rik, Agmo, ENSMUSG00000064663, ENSMUSG00000064489, Gemin2, Fbxo33, Dmac2l, ENSMUSG00000113143, Ppm1a, Mideas,
Zfp410, Gm47484, Ahsa1, Vipas39, ENSMUSG00000106561, D130020L05Rik, Serpina11, Serpina3m, Traf3, Brf1, ENSMUSG00000113543, Gm47882, Zscan12, H4c8, Gm11335, Gpld1, Fam50b, ENSMUSG00000114828, Pak1ip1, Rps17-ps1, Tmem170b, Nhlrc1, Card19, Hnrnpa0, Idnk,
Gm48295, Dapk1, Fbp2, Fbp1, Gm47467, Cast, Arb2a, Tnpo1, Gtf2h2, Sgtb, ENSMUSG00000093072, Nim1k, ENSMUSG00000114369, Psmd6, Il3ra, Ap3m1, Anxa11, Gm35164, Pbrm1, Gnl3, Timm23, Parg, Ercc6, ENSMUSG00000115523, Wapl,
ENSMUSG00000115007, Mat1a, Ero1a, Samd4, Gm43766, 1700123O20Rik, Homez, Cbln3, Cdadc1, Ints6, Sox7, Chmp7, Polr3d, Mir320, Gm41231, Dock9, Clybl, Ugt3a2, Mir7212, Deptor, Rnf139, ENSMUSG00000097493, Ago2, Ly6d, Zfp707,
Oplah, Zfp647, Gm16576, Tab1, Cyp2d26, Serhl, Tspo, Tubgcp6, Ubald1, Marf1, Serpind1, Ehhadh, Tmem41a, Tra2b, Dnajb11, Tbccd1, Hrg, Gm26769, Rubcn, Snx4, Parp9, Lrrc58, Cblb, D16Ertd472e, Gm49704,
Son, Mrps6, Slc5a3, Gm49711, Bace2, ENSMUSG00000116838, Qki, Gm16168, Prdm9, Nherf2, Clcn7, Unkl, Luc7l, Hsp90ab1, Cul9, Pex39, Mrps10, Ccnd3, Ticam1, Man2a1, Wdr43, ENSMUSG00000117637, Cebpzos, 2010106C02Rik, Epc1,
Cabyr, Sil1, Gm50149, Gm27026, Ldlrad4, ENSMUSG00000117891, Poli, Gm10524, Cpt1a, Slc29a2, Eif1ad, Banf1, Fkbp2, Cox8a, ENSMUSG00000117699, Vps13a, ENSMUSG00000046388, ENSMUSG00000053279, Aldh1a7, Rcl1, Fas, A330032B11Rik, Kif11, Cyp26a1, Noc3l,
Cyp2c54, Cyp2c70, Mms19, Hoga1, ENSMUSG00000025194, Erlin1, Ndufb8, Twnk, Mrpl43, Cnnm2, Smndc1, ENSMUSG00000117768, Tcf7l2, ENSMUSG00000092655, Zfp950, Phyh, Optn, Taf3, Fbh1, Ankrd16, Arl5b, Nsun6, Otud1, ENSMUSG00000086216, Gm13412,
Garnl3, Pbx3, Cacnb4, ENSMUSG00000064263, Hnrnpa3, Gm24574, Or9m1b, Cd82, Depdc7, Cdan1, Mapda, Lcmt2, Itpripl1, Ciao1, Tmem127, Mrps26, 4930473A02Rik, Pigu, Rbm39, Dlgap4, Gm826, Ift52, Fitm2, ENSMUSG00000053353, Snx21,
Trp53rka, Atp9a, Osbpl2, Naaladl2, Ndufc1, Gm30173, Tm4sf4, Gatb, ENSMUSG00000085527, Gm24185, Ciart, Gm15444, Hjv, Gm43075, Gm9678, Hsd3b8, Gm43256, Gm29560, ENSMUSG00000089664, Atxn7l2, Gpsm2, ENSMUSG00000104902, Fabp2, Rpl34, Gm42997,
Cyp2u1, ENSMUSG00000097761, Gm16559, Adh4, Spata1, Gng5, Dnajb4, Pnrc1, Vcp, ENSMUSG00000096974, Reck, Lpar1, Orm3, Hook1, Gm24468, Dhcr24, Czib, Ccdc17, C530005A16Rik, Tesk2, Hpdl, Atp6v0b, Foxj3, Stk40, Ppp1r8,
Pdik1l, ENSMUSG00000085002, Pnrc2, Eloa, Capzb, Cplane2, Prdm2, Spsb1, Rpl22, Gm10563, 9430015G10Rik, Fzd1, Ptpn12, Fam185a, Ccdc146, Slc4a2, Slc4a1ap, Supt7l, Fosl2, Pisd, Trmt44, Gm43837, 9130230L23Rik, Gm43323, Slc30a9,
Nfxl1, Srp72, Utp3, Grsf1, ENSMUSG00000088949, ENSMUSG00000060183, Gm32921, Pcgf3, Ddx51, Noc4l, Pitpnb, ENSMUSG00000099219, Gm27680, Tpst2, Ssh1, Oasl1, Gm13822, Triap1, Gatc, Anapc7, Psmd9, Zcchc8, Gm42838, Tyw1, Ap1s1,
Fbxo24, Lrch4, Irs3, Mepce, Micall2, Psmg3, Gm26938, ENSMUSG00000087248, Rnf216, Eif2ak1, Ptcd1, Cpsf4, Pomp, Slc25a13, Gm27018, ENSMUSG00000097669, Umad1, Adck2, Rny1, Hoxa5, 9130019P16Rik, Wipf3, Nt5c3, Rpia, Krcc1,
Mir8112, Rtkn, Smyd5, Copg1, Aldh1l1, Rbsn, Gm44065, Rpl36-ps12, Tada3, Arpc4, Tsen2, ENSMUSG00000107994, Mug7-ps, Hebp1, Dera, 5330439B14Rik, Kat6b-ps2, Qpctl, Snrpd2, Xrcc1, Mia, Gm21983, Usf2, Rhpn2, Nudt19,
Zfp975, Ftl1, Grwd1, ENSMUSG00000110020, Mphosph10, Mcee, ENSMUSG00000109021, Gm44974, Cib1, Gdpgp1, Gm44851, Zfp592, Efl1, Saxo2, Zfand6, E230029C05Rik, Nars2, C230038L03Rik, Tsku, Mrpl48, Hpx, Rpl27a, Copb1, Smg1, 4930583K01Rik,
Anks4b, Katnip, Gtf3c1, Tufm, Gm25579, Ypel3, Cd2bp2, Bag3, Fgfr2, Bnip3, Ifitm3, Ptdss2, Lig4, Abhd13, Gm32540, 4833411C07Rik, ENSMUSG00000109291, Proz, Grtp1, ENSMUSG00000099338, Gm10060, ENSMUSG00000097042, Plpbp, ENSMUSG00000091154, Eif4ebp1,
Ufsp2, Lrp2bp, Spcs3, Hpgd, Fbxo8, Cep44, Gm22018, Zfp866, Dda1, Zfp617, Gm16091, Tecr, Siah1a, ENSMUSG00000074178, Ces1b, ENSMUSG00000093005, Gins3, Ces2e, Pard6a, Acd, Vps4a, Gm16208, Nqo1, Wwp2, Mbtps1,
Zdhhc7, A130014A01Rik, Zcchc14, Mvd, Fsaf1, Gnpat, Sesn3, ENSMUSG00000097439, Kri1, Cbl, ENSMUSG00000105072, Rps25, Trappc4, ENSMUSG00000110773, Fbxo22, 4930509E16Rik, Rsl24d1, Fbxo9, Cilk1, Morf4l1, ENSMUSG00000101001, Rpl29, Pcbp4, Gm28959, Rad54l2,
Gm36251, Golga4, Porcn, Bcor, Ikbkg, Fam90a1b, Rnf128, Atp6v1h, Sulf1, Gm38342, Ogfrl1, Neurl3, Rpl31, Tmem237, ENSMUSG00000097573, Gm28294, Mrpl44, Hdac4, Septin2, Sept2, Ctse, Slc45a3, Mdm4, Gm29257, Snrpe,
Gm37777, Lamc1, Dhx9, Abl2, Zbtb37, Gas5, Prrc2c, Kifap3, Gm16548, Creg1, Usf1, Parp1, Ephx1, Lbr, Srp9, Gm37432, Lpgat1, Irf6, G0s2, Gm37887, Iyd, Pcmt1, Tnfaip3, Ifngr1, Pex7,
Med23, Ddo, ENSMUSG00000090708, Snx3, Crybg1, ENSMUSG00000075162, Man1a, Gm16998, 1110002J07Rik, Gm10787, Slc19a1, Polr2e, Izumo4, Slc39a3, Tbxa2r, Tle5, Washc4, Cry1, Ttc41, Rmst, Lin7a, Stat6, Rdh16f2, Pes1, Zmat5,
Gm11963, Ube2d-ps, Snora9, Cobl, Sec61g, ENSMUSG00000104244, ENSMUSG00000032985, Prorsd1, ENSMUSG00000085165, Asb3, Trim7, Mapk9, Hspa4, Kif3a, A430108G06Rik, Slc22a5, ENSMUSG00000082380, Snap47, Jmjd4, Gid4, ENSMUSG00000081578, Tmem11, Akap10, Usp43, Ctc1,
Cntrob, Trappc1, Chrnb1, Mybbp1a, Tsr1, Mir22, Gm44787, Rab11fip4os2, Med13, Stat3, Coa3, Hrob, Tex2, Nol11, Gna13, Abca6, Usp36, Cbx8, ENSMUSG00000085636, Npb, Mir6936, Dcxr, Dus1l, Gm48076, Hpcal1,
Gm31508, Arl4a, Arl4aos, Gm47431, Sptssa, Eapp, Mettl28, Srp54a, Foxa1, Mis18bp1, ENSMUSG00000089153, L3hypdh, Gphn, Gm48226, 9230116L04Rik, Erh, Slc39a9, Psen1, Nek9, Flvcr2, Gpatch2l, Gm6566, Galc, Gm47439, 1700064M15Rik,
Cpsf2, Ndufb1, Rin3, Ifi27, Ccdc85c, Mir1247, Dio3os, 9230104M06Rik, ENSMUSG00000110055, B3galnt2, Ggps1, Arid4b, Psma2, Mrpl32, Mplkip, Sugct, Zkscan3, H4c11, H4c4, Hfe, Mrs2, Gm11365, Wrnip1, Serpinb9, ENSMUSG00000113170,
Gm48707, Fars2, Lyrm4, Rreb1, Tpmt, Kdm1b, ENSMUSG00000097375, Spin1, ENSMUSG00000113399, Faf2, Fgfr4, Ddx41, ENSMUSG00000114633, Fbxl21, Ptch1, ENSMUSG00000102282, Slc35d2, Zfp367, Zfp759, Arrdc3, Fam151b, Gfm2, Nsa2, Fcho2, Mccc2,
Gm54655, Gpbp1, Gm48879, Plpp1, Arl15, Gm10734, ENSMUSG00000089785, Thrb, Saysd1, Vcl, Glt8d1, Spcs1, Uqcc5, A930038B10Rik, Gm49150, Atg14, Arhgef40, Dad1, Bcl2l2, Gm20521, Tinf2, Gm49067, Tgm1, Zmym5, Gm5802,
ENSMUSG00000114571, Ebf2, Reep4, Commd6, Lmo7, Mir5130, Kctd12, Gpr180, Ttc33, ENSMUSG00000087532, Ugt3a1, Dnajc21, Retreg1, Cpq, Ncald, Atp6v1c1, Taf2, Gm49356, Ppp1r16a, Micall1, Pmm1, Hdac10, Ncaph2, Chkb, ENSMUSG00000079242,
Gm44502, Prkag1, Cox14, Csrnp2, Map3k12, Itga5, Coro7, Hapstr1, Cebpd, Yars2, Alg3, Eef1akmt4, Eef1ece2, 2510009E07Rik, Wdr53, Fbxo45, Lmln, Hacd2, Eaf2, Atg3, Slc35a5, Mrpl39, Scaf4, Gart, Itsn1,
Zfp53, Gm53023, ENSMUSG00000095396, Meiob, Mapk8ip3, Jpt2, Sox8, Cerox1, Mtch1, Gm50019, Hsf2bp, Rrp1b, Zfp871, ENSMUSG00000091968, Slc29a1, Gtpbp2, Sema6b, Micos13, Ranbp3, Gm15956, Gm50063, Dsg2, Ube2d2a, Cxxc5, Slc4a9,
ENSMUSG00000065145, Arhgap26, Atp8b1, Rnmt, Pstpip2, Hsbp1l1, Cyb5a, Aldh3b1, Aldh3b3, Ndufv1, Rce1, Malat1, Plaat3, B3gat3, Tmem216, Osbp, Tmc1, Cemip2, Ak3, Gm9895, A930007I19Rik, Il33, ENSMUSG00000098670, Pcgf5, Cep55,
Cyp2c29, Scd1, Nt5c2, Acsl5, Atp5f1c, Kin, Mir297a-4, Mir466l, Mir669i, ENSMUSG00000080686, Yme1l1, Mastl, Tubb4b, Inpp5e, Notch1, Abl1, Gm37169, Ttll11, ENSMUSG00000054181, Rbms1, Gca, ENSMUSG00000086881, Gorasp2, Gm26558, Ola1,
Ube2e3, Zc3h15, Slc43a1, Ptprj, Kbtbd4, Ndufs3, F2, Alkbh3, 4931422A03Rik, Cstf3, Ctdspl2, Cep152, Ap4e1, Morrbid, Ttl, Xrn2, Csnk2a1, Trib3, Sox12, Mir695, Edem2, Cnbd2, Scand1, 4930405A21Rik, Samhd1,
Src, Gm23925, Pigt, ENSMUSG00000085129, Cyp24a1, Stx16, Gid8, Zbtb46, Tcea2, Armc1, Mtfr1, Nceh1, Ankrd50, 4930577N17Rik, ENSMUSG00000085174, Aadac, P2ry1, Ift80, Smc4, Rapgef2, 6430573P05Rik, Plrg1, Gm38313, Mir7011, Adar,
Ilf2, Mir8099-1, Arnt, Mcl1, Hsd3b5, Slc16a1, Rap1a, Gm43233, Slc44a3, Arhgap29, ENSMUSG00000086679, Alpk1, Ube2d3, 4930539J05Rik, Ppp3ca, Lamtor3, Gm43689, Col24a1, Usp33, Rabggtb, ENSMUSG00000065463, Gm43400, ENSMUSG00000092724, Dpy19l4, ENSMUSG00000086071,
Enho, Sigmar1, Rusc2, ENSMUSG00000086205, Erp44, Invs, ENSMUSG00000092345, Orm1, Tle1, C630043F03Rik, Ptprd, Snapc3, Alg6, Jak1, Gm12746, Kdm4a, Frg2f1, Zmpste24, Heyl, Epb41, ENSMUSG00000059291, Zfp46, Luzp1, Tmem51os1, Gm13065,
Klhl21, Prkcz, Mrpl20, Cdk14, Steap1, ENSMUSG00000105068, Steap4, Phtf2, Tmem60, Pmpcb, Orc5, 6030443J06Rik, Tmem214, Cd38, ENSMUSG00000029089, Rest, ENSMUSG00000106282, Rufy3, Uso1, Hnrnpdl, Spp1, Btbd8, Fbrsl1, Hnf1a, Hectd4,
Gm42866, Pheta1, ENSMUSG00000104719, Camkk2, Gm43684, 4932422M17Rik, Vps33a, Pitpnm2, Gtf2h3, Eif2b1, Mrps17, Tpst1, Gtf2ird1, Vgf, Ufsp1, Srrt, Tfr2, ENSMUSG00000029720, Brat1, Usp42, Cyp3a11, Gm42791, 5930430L01Rik, Stard13, Vps50,
Gm22267, Zfp800, Trim24, ENSMUSG00000052241, Znrf2, Vmn1r4, Ppm1k, Gm15864, ENSMUSG00000079511, Ccdc142, Sfxn5, Hmces, Gm26636, Gm20696, Eif4e3, Arl8b, Gm44014, Foxj2, Ltbr, Tnfrsf1a, Gm7457, Gm15929, Gm45133, Sult2a3, Bicra,
Pinlyp, Mir7048, Bckdha, Exosc5, Ltbp4, Zfp607b, Zfp790, Zfp27, Mir7668, Syne4, Prodh2, Cox6b1, Lsr, Fam187b, Kctd15, Pepd, Gm7238, Gm18256, 0610005C13Rik, Ube3a, Lrrc28, Synm, Gm36011, 1700011C11Rik, Akap13,
Gm44834, Abhd2, Furin, Tmem126b, Ccdc90b, ENSMUSG00000074024, Neu3, Lrrc51, Dnhd1, Vps35l, Mettl9, Scnn1g, Spns1, Nupr1, ENSMUSG00000055323, Fbrs, Mir3103, Sec23ip, Gm44672, Wdr11, Lrrc27, Stk32c, Gm45328, Spef1l, Taldo1,
Tssc4, Insr, ENSMUSG00000096957, Gm45412, Ddhd2, Gm17484, Thap1, Gm45817, Leprotl1, Lonrf1, Hpf1, Palld, Gdf15, Ccdc124, Tmem184c, Rbmxl1, Trmt1, Rnaseh2a, Mylk3, Chd9, Ces1c, Ces1d, Herpud1, Pllp, Usb1,
Zfp319, Ces2g, Ces3b, Matcap1, ENSMUSG00000110611, Edc4, St3gal2, Ldhd, Gse1, 4732419C18Rik, Gm45866, Sipa1l2, Gm47318, Ppan, Icam4, Carm1, Ecsit, 1810064F22Rik, Anln, ENSMUSG00000111771, Gm48853, ENSMUSG00000060380, Bcl9l, Arih1, Map2k5,
Pdcd7, Gtf2a2, ENSMUSG00000111631, Cox7a2, Pls1, Pxylp1, Cep70, Tusc2, Uba7, Mst1, Gm7628, Rtp3, Cnot10, Cmtm6, Tgfbr2, Abhd5, Gm47140, Slc35a2, F9, Gk, Apoo, Foxo4, Hdac8, Ripply1, Ribc1,
Smc1a, Ube2w, Ptp4a1, Uxs1, Stat1, Gm37760, Wdr12, Cyp20a1, Ccnyl1, 2810408I11Rik, Tuba4a, Neu2, Ugt1a5, Rab17, Gm37174, Rassf5, Srgap2, Fam72a, Klhdc8a, Tmem9, Zbtb41, F13b, Rnf2, Rnasel, Tor3a,
Gm26224, Cenpl, Dars2, Uck2, ENSMUSG00000102909, Cfap126, ENSMUSG00000088813, Slc30a1, Gm38036, ENSMUSG00000103867, B430219N15Rik, Ppil4, Gm48728, Cited2, Nhsl1, L3mbtl3, Gm48215, Mcm9, P4ha1, Pla2g12b, Vps26a, ENSMUSG00000111941, Ube2d1, Gm48148, Cabin1,
Pfkl, Rnf126, Mob3a, Tmprss9, ENSMUSG00000053603, ENSMUSG00000089451, Nup37, Parpbp, Slc17a8, Ntn4, Cep83, Cep83os, Socs2, Gm48435, Tbk1, Baz2a, Nabp2, ENSMUSG00000097691, Rhbdd3, Znrf3, Gm12037, Clint1, Rmnd5b, Cdkl3, Tnip1,
Anxa6, Sap30l, Alkbh5, Prpsap2, Rnf227, Eif4a1, Mnt, Dph1, Pigs, Tmem97, ENSMUSG00000084969, Atad5, Myo1d, Lhx1, Cltc, Dhx40, Mtmr4, B230206L02Rik, Fam117a, Gm11521, Phospho1, ENSMUSG00000085955, Klhl10, Nt5c3b, Becn1,
Eftud2, Dnaaf19, Ern1, Kpna2, Atp5pd, Mrpl38, Srp68, Prcd, Gm16045, Gm11752, Rnf213, Hgs, Arl16, Gcgr, Id2, Sh3yl1, Acp1, Gm15901, Psma6, Sec23a, Arf6, ENSMUSG00000052673, Tmem229b, Srsf5, Zc2hc1c,
Slirp, ENSMUSG00000079036, Spata7, Psmc1, Glrx5, Tbce, AW209491, Yae1d1, Gm48778, H3c8, H4c1, Slc17a2, Cdkal1, Dsp, ENSMUSG00000103789, ENSMUSG00000089341, Nsd1, Lman2, ENSMUSG00000098732, Gm47513, Slc71a2, Gm28557, Fastkd3, Mtrr, Arsk,
Skic3, Zfyve16, Poc5, Ptcd2, Mrps27, Pik3r1, Srek1, Trappc13, Trim23, Shld3, Gm15287, Nnt, ENSMUSG00000116207, 1700074H08Rik, Thoc7, Gm48312, ENSMUSG00000093034, Tkt, Txndc16, Gpr137c, Haus4, Gm23596, Sdr39u1, Ska3, Mrpl57,
Spryd7, Gm48449, Gulo, Xpo7, Lcp1, Gtf2f2, Gm29742, Eny2, Nudcd1, Zhx2, Atad2, Tmem65, Trib1, Pvt1, ENSMUSG00000098998, Efr3a, St3gal1, ENSMUSG00000101132, Gm37042, ENSMUSG00000115332, Rbfox2, Apol7a, Cimip4, Gm49481, Fam227a

Transcription factor: Rxra (retinoid X receptor alpha)
